Disease: Bowen-Conradi syndrome
Species: Rattus norvegicus
Database: Alliance of Genome Resources disease annotations
Description: A syndrome that is characterized by growth delays, failure to thrive and malformations of the head and face that results in infantile death, has material basis in homozygous mutation in the EMG1 gene on chromosome 12p13.
Identifier: DOID:0050684
Synonyms: Bowen-Conradi Hutterite syndrome; Bowen Hutterite syndrome; BWCNS
Parent terms: is a autosomal recessive disease; is a syndrome; is a Fetal Growth Retardation; is a Psychomotor Disorders
Evidence codes: IEA electronic annotation

Associated genes (1):
- Emg1 (EMG1 N1-specific pseudouridine methyltransferase): implicated via orthology, IEA based on EMG1 (Hsa), EMG1 (Sce), Emg1 (Mmu)
